multi-eIF complex
Macaca mulatta, Gene Ontology annotations

A multifactor complex composed of multiple translation initiation factors and the initiatior tRNAiMet, which is ready to bind to the small (40S) ribosome to form the 43S preinitiation complex. In S. cerevisiae, this complex is composed of eIF1, eIF2, eIF3, and eIF5.

Identifier: GO:0043614
Synonyms: multifactor translation initiation factor (eIF) complex
Parent terms: is a ribonucleoprotein complex; part of cytoplasm
Aspect: cellular component
Evidence codes: IEA electronic annotation

Genes annotated directly (1):
- EIF1AX (eukaryotic translation initiation factor 1A X-linked): part of, IEA
